Sense of smell impaired
Homo sapiens, DisGeNET, all sources

UMLS: C2364082
Class: Sign or Symptom

Score 0.1 to 0.3 (48):
SNCA, LRRK2, CHD7, FGF8, FGFR1, GBA1, SCN9A, SOX10, SEMA3A, NSMF, GIGYF2, PROK2, PROKR2, ADCY3, COL4A2, DCC, DUSP6, EIF4G1, ANOS1, PRKN, PODXL, PTPN11, SCP2, TACR3, UCHL1,
HESX1, FGF17, HS6ST1, DNAJC6, TSHZ1, IFT27, PARK7, DNAJC13, SMCHD1, ATP13A2, SLC39A14, FLRT3, HTRA2, IL17RD, VPS13C, WDR11, VPS35, PINK1, CEP290, SPRY4, KISS1R, CCDC141, FEZF1

Score below 0.1, mostly text-mined (12):
- SLC6A3 (solute carrier family 6 member 3)
- SIT1 (signaling threshold regulating transmembrane adaptor 1)
- CNGB1 (cyclic nucleotide gated channel subunit beta 1)
- ACKR1 (atypical chemokine receptor 1 (Duffy blood group))
- GNAL (G protein subunit alpha L)
- GNRH1 (gonadotropin releasing hormone 1)
- RMRP (RNA component of mitochondrial RNA processing endoribonuclease)
- SST (somatostatin)
- SEMA7A (semaphorin 7A (JohnMiltonHagen blood group))
- OBP2A (odorant binding protein 2A)
- DUSP26 (dual specificity phosphatase 26)
- C9orf72 (C9orf72-SMCR8 complex subunit)
